# positive regulation of cell adhesion

Organism: Mus musculus
Source: Gene Ontology annotations
Aspect: biological process
Further genes annotated only to more specific terms: 455
Evidence codes: IBA biological aspect of ancestor; IDA direct assay; IEA electronic annotation; IGI genetic interaction; IMP mutant phenotype; ISO sequence orthology; ISS sequence or structural similarity; NAS non-traceable author statement

Any process that activates or increases the frequency, rate or extent of cell adhesion.

Genes annotated directly (33):
- Lamb1 (laminin B1): involved in, NAS PMID:3794389
- Lama2 (laminin, alpha 2): involved in, NAS PMID:3794389
- Epb41l4b (erythrocyte membrane protein band 4.1 like 4b): involved in, IBA; ISO
- Bag4 (BCL2-associated athanogene 4): involved in, IMP PMID:21712384
- Itgb3 (integrin beta 3): involved in, IEA
- Adam8 (a disintegrin and metallopeptidase domain 8): involved in, IDA PMID:12372841
- Tek (TEK receptor tyrosine kinase): acts upstream of or within, IMP PMID:15260986 | involved in, IEA
- Zfhx3 (zinc finger homeobox 3): involved in, IMP PMID:20876357
- Skap1 (src family associated phosphoprotein 1): acts upstream of or within, IMP PMID:17403904
- Vav3 (vav guanine nucleotide exchange factor 3): acts upstream of or within, IGI with Vav1 PMID:15249579
- Lama1 (laminin, alpha 1): involved in, NAS PMID:3794389
- Pik3r2 (phosphoinositide-3-kinase regulatory subunit 2): acts upstream of or within, IDA PMID:25217619
- Tnfrsf18 (tumor necrosis factor receptor superfamily, member 18): involved in, IMP PMID:23892569; IBA; ISO
- Tnfsf18 (tumor necrosis factor (ligand) superfamily, member 18): involved in, IMP PMID:23892569; IEA; ISO
- Atm (ataxia telangiectasia mutated): involved in, IMP PMID:20876357
- Apc (APC, WNT signaling pathway regulator): acts upstream of or within, IMP (positively regulates cell adhesion) PMID:16368433
- Apbb1ip (amyloid beta precursor protein binding family B member 1 interacting protein): acts upstream of or within, IDA PMID:17403904
- Cyth3 (cytohesin 3): acts upstream of or within, IDA PMID:10605025
- Lamb2 (laminin, beta 2): involved in, NAS PMID:3794389
- Ldb1 (LIM domain binding 1): acts upstream of or within, IGI with Lmo4 (positively regulates cell adhesion) PMID:17991461
- Nid1 (nidogen 1): involved in, NAS PMID:3794389
- Dab2 (disabled 2, mitogen-responsive phosphoprotein): involved in, IDA PMID:11823414; IMP PMID:15734730
- Tgm2 (transglutaminase 2, C polypeptide): involved in, IMP PMID:11274171
- Vav1 (vav guanine nucleotide exchange factor 1): acts upstream of or within, IGI with Vav3 PMID:15249579; IGI with Prex1 PMID:21178006
- Dysf (dysferlin): acts upstream of or within, IMP PMID:20724702
- Epb41l5 (erythrocyte membrane protein band 4.1 like 5): involved in, IBA
- Thy1 (thymus cell antigen 1, theta): involved in, IEA
- Tmem102 (transmembrane protein 102): acts upstream of or within, IDA PMID:23620790; IMP PMID:23620790; ISO PMID:23620790 | involved in, IEA
- Angpt1 (angiopoietin 1): acts upstream of or within, IDA PMID:15260986
- Cxcl12 (C-X-C motif chemokine ligand 12): acts upstream of or within, ISO PMID:23620790
- Lamc1 (laminin, gamma 1): involved in, NAS PMID:3794389
- Prex1 (phosphatidylinositol-3,4,5-trisphosphate-dependent Rac exchange factor 1): acts upstream of or within, IGI with Vav1 PMID:21178006
- Frmd5 (FERM domain containing 5): involved in, IBA; ISO

Genes annotated directly: involved in, ISO (13):
Ppp3ca, Src, Pld2, Tsc2, Ifng, Ptprj, Selp, Ptger4, Ptk2, Cx3cl1, Tpm1, Sdc2, Nrg1

Genes annotated directly: involved in, IEA; ISO (13):
Chrd Dsg2 Dusp26 Epha4 Erbb2 Ibsp Il12a Il12b P4hb Rhod Stx3 Stx4a Tnf

Genes annotated directly: involved in, ISS; IEA; ISO (9):
Adgrg1 Ccl5 Hyal1 Itgav Mdk Pkp3 Prkd2 Sfn Vegfa

Genes annotated directly: involved in, ISS; ISO (4):
Prkca Tfe3 Fut7 C1qbp

Genes annotated directly: involved in, ISO; IEA (4):
Itga2, Ccl2, Cd63, Pkp2

Shown not to apply (1):
- Tnxb (tenascin XB): acts upstream of or within, IDA PMID:7528728

Complexes and other annotated entities (3):
- Laminin111-nidogen complex: involved in, NAS PMID:3794389
- Laminin211-nidogen complex: involved in, NAS PMID:3794389
- Laminin221-nidogen complex: involved in, NAS PMID:3794389

Identifier: GO:0045785
Synonyms: up regulation of cell adhesion; up-regulation of cell adhesion; upregulation of cell adhesion
Parent terms: is a regulation of cell adhesion; is a positive regulation of cellular process
Regulates: positively regulates cell adhesion
Child terms with annotated genes: positive regulation of cell-substrate adhesion (151); positive regulation of cell-cell adhesion (339); positive regulation of cell adhesion mediated by integrin (24)
